# Retina ganglion cell, Eye

Organism: Homo sapiens
Source: CellMarker 2.0
Tissue: Eye
Condition: normal

Marker genes (2):
- POU4F1 (POU class 4 homeobox 1): experiment (PMID 34584087)
- SNCG (synuclein gamma): experiment (PMID 34584087)

Cell Ontology: CL:0000740
Papers: Multi-species single-cell transcriptomic analysis of ocular compartment regulons. Nature communications 2021 (PMID 34584087)
